Gene list: alcoholism; liver cirrhosis, alcoholic
Species: Homo sapiens
Database: Harmonizome dataset GAD Gene-Disease Associations
Description: disease cluster belonging to disease group chemdependency (Genetic Association Database)
Set type: disease
Association: gene-disease associations curated from genetic association studies
Measurement: genetic association by data aggregation from genome-wide association and other genetic association studies

Genes (13):
- GSTM1 (glutathione S-transferase mu 1)
- ADH1C (alcohol dehydrogenase 1C (class I), gamma polypeptide)
- ADH1B (alcohol dehydrogenase 1B (class I), beta polypeptide)
- RGS4 (regulator of G protein signaling 4)
- NFKBIA (NFKB inhibitor alpha)
- ALDH2 (aldehyde dehydrogenase 2 family member)
- CXCL8 (C-X-C motif chemokine ligand 8)
- IL4 (interleukin 4)
- IL6 (interleukin 6)
- NFKB1 (nuclear factor kappa B subunit 1)
- CYP2E1 (cytochrome P450 family 2 subfamily E member 1)
- IL12B (interleukin 12B)
- PPARG (peroxisome proliferator activated receptor gamma)
